Organism: Mus musculus
Source: Enrichr library MGI Mammalian Phenotype Level 4 2024
Set type: genes associated with a phenotype
Resource: http://www.informatics.jax.org/

Genes (79):
Adam9 Adrb2 Agpat3 Asrgl1 Atf6 Bsg C3 C3ar1 Cacna1f Cep250 Cep78 Cerkl Cfap418 Cfh Clcc1 Cnga1 Cnga3 Crx Ctnna1 Cwc27 Cx3cr1 Cyp4v3 Rho Eml1 Enkd1
Epor Fam161a Fmr1 Fscn2 Gnat2 Gpr75 Grm6 Grn Hcar1 Hkdc1 Hsp90aa1 Impg2 Irf3 Kl Lpcat1 Lrit3 Lrp5 Lztfl1 Mef2d Mfrp Mir183 mt-Nd6 Mtnr1a Myo7a Nmnat1
Opn1mw Pcare Pcdh15 Pitx2 Rbp4 Prom1 Prph2 Ptpn6 Rab28 Reep6 Rp1 Rpgr Rpgrip1 Rs1 Rtbdn Samd7 Sdccag8 Sirt6 Slc38a8 Slc4a5 Sod1 Rp2 THUMPD3-AS1 Tlcd3b Tshr
Ttll5 Tubgcp4 Tyr Yap1

Gene list: Decreased B-Wave Amplitude MP:0012144
